GO term: sperm fibrous sheath
Species: Homo sapiens
Database: Gene Ontology annotations
Description: A cytoskeletal structure surrounding the axoneme and outer dense fibers of the sperm flagellum. Consists of two longitudinal columns connected by closely arrayed semicircular ribs that assemble from distal to proximal throughout spermiogenesis. The fibrous sheath probably influences the degree of flexibility, plane of flagellar motion, and the shape of the flagellar beat.
Identifier: GO:0035686
Synonyms: flagellar fibrous sheath; flagellum fibrous sheath
Parent terms: is a cellular anatomical structure; part of sperm flagellum
Aspect: cellular component
Evidence codes: IBA biological aspect of ancestor; IDA direct assay; IEA electronic annotation; ISS sequence or structural similarity

Genes annotated directly (9):
- AKAP3 (A-kinase anchoring protein 3): is active in, ISS | located in, IEA
- AKAP4 (A-kinase anchoring protein 4): is active in, IDA PMID:9822690; IBA | located in, IEA
- CABYR (calcium binding tyrosine phosphorylation regulated): is active in, IBA | located in, IDA PMID:11820818; IEA
- FSCB (fibrous sheath CABYR binding protein): is active in, IBA
- GSTM3 (glutathione S-transferase mu 3): located in, IEA
- LDHA (lactate dehydrogenase A): located in, IEA
- PGK2 (phosphoglycerate kinase 2): is active in, IBA | located in, IEA
- SPA17 (sperm autoantigenic protein 17): is active in, IBA | located in, IDA (part of sperm) PMID:19604394; IEA
- TSGA10 (testis specific 10): located in, IEA
